decreased cellular trehalose level
Schizosaccharomyces pombe, PomBase single-locus phenotype annotations

A cell phenotype in which the amount of trehalose measured in a cell is lower than normal.

Identifier: FYPO:0001447
Synonyms: reduced cellular trehalose level
Parent terms: is a decreased level of substance in cell; is a altered cellular trehalose level
Child terms with annotated genes: decreased cellular trehalose level during sporulation (1); decreased cellular trehalose 6-phosphate level (1); decreased cellular trehalose level during heat shock (2); decreased cellular trehalose level during cellular response to salt stress (1); decreased cellular trehalose level during cellular response to oxidative stress (1)

Genes whose perturbation gives this phenotype (1):
- tps1 (alpha,alpha-trehalose-phosphate synthase (UDP-forming)): tps1delta (deletion, Substance quantification) PMID:8021171

Further genes annotated to more specific terms (3):
- mat2-Pi (silenced P-specific polypeptide Pi)
- sty1 (mitogen-activated protein kinase Sty1)
- tpp1 (trehalose-6-phosphate phosphatase Tpp1)
